# Sterile alpha motif/pointed domain

Organism: Homo sapiens
Source: Harmonizome dataset InterPro Predicted Protein Domain Annotations
Set type: protein domain
Association: protein-protein domain associations by sequence similarity to domain signatures
Measurement: association by computational motif search

Genes (115):
- ANKS1A (ankyrin repeat and sterile alpha motif domain containing 1A)
- ANKS1B (ankyrin repeat and sterile alpha motif domain containing 1B)
- ANKS3 (ankyrin repeat and sterile alpha motif domain containing 3)
- ANKS4B (ankyrin repeat and sterile alpha motif domain containing 4B)
- ANKS6 (ankyrin repeat and sterile alpha motif domain containing 6)
- ARAP1 (ArfGAP with RhoGAP domain, ankyrin repeat and PH domain 1)
- ARAP2 (ArfGAP with RhoGAP domain, ankyrin repeat and PH domain 2)
- ARAP3 (ArfGAP with RhoGAP domain, ankyrin repeat and PH domain 3)
- ASZ1 (ankyrin repeat, SAM and basic leucine zipper domain containing 1)
- BFAR (bifunctional apoptosis regulator)
- BICC1 (BicC family RNA binding protein 1)
- C19orf47 (chromosome 19 open reading frame 47)
- CASKIN1 (CASK interacting protein 1)
- CASKIN2 (CASK interacting protein 2)
- CNKSR1 (connector enhancer of kinase suppressor of Ras 1)
- CNKSR2 (connector enhancer of kinase suppressor of Ras 2)
- CNKSR3 (CNKSR family member 3)
- DDHD2 (DDHD domain containing 2)
- DGKD (diacylglycerol kinase delta)
- DGKH (diacylglycerol kinase eta)
- DLC1 (DLC1 Rho GTPase activating protein)
- EHF (ETS homologous factor)
- ELF3 (E74 like ETS transcription factor 3)
- ELF5 (E74 like ETS transcription factor 5)
- EPHA1 (EPH receptor A1)
- EPHA10 (EPH receptor A10)
- EPHA2 (EPH receptor A2)
- EPHA3 (EPH receptor A3)
- EPHA4 (EPH receptor A4)
- EPHA5 (EPH receptor A5)
- EPHA6 (EPH receptor A6)
- EPHA7 (EPH receptor A7)
- EPHA8 (EPH receptor A8)
- EPHB1 (EPH receptor B1)
- EPHB2 (EPH receptor B2)
- EPHB3 (EPH receptor B3)
- EPHB4 (EPH receptor B4)
- EPHB6 (EPH receptor B6)
- ERG (ETS transcription factor ERG)
- ETS1 (ETS proto-oncogene 1, transcription factor)
- ETS2 (ETS proto-oncogene 2, transcription factor)
- ETV6 (ETS variant transcription factor 6)
- ETV7 (ETS variant transcription factor 7)
- FLI1 (Fli-1 proto-oncogene, ETS transcription factor)
- GABPA (GA binding protein transcription factor subunit alpha)
- GAREM1 (GRB2 associated regulator of MAPK1 subtype 1)
- GAREM2 (GRB2 associated regulator of MAPK1 subtype 2)
- INPPL1 (inositol polyphosphate phosphatase like 1)
- KAZN (kazrin, periplakin interacting protein)
- KIDINS220 (kinase D interacting substrate 220)
- KIF24 (kinesin family member 24)
- L3MBTL1 (L3MBTL histone methyl-lysine binding protein 1)
- L3MBTL3 (L3MBTL histone methyl-lysine binding protein 3)
- L3MBTL4 (L3MBTL histone methyl-lysine binding protein 4)
- LCP2 (lymphocyte cytosolic protein 2)
- LRSAM1 (leucine rich repeat and sterile alpha motif containing 1)
- MAP3K15 (mitogen-activated protein kinase kinase kinase 15)
- MAP3K20 (mitogen-activated protein kinase kinase kinase 20)
- MAP3K5 (mitogen-activated protein kinase kinase kinase 5)
- MAP3K6 (mitogen-activated protein kinase kinase kinase 6)
- PHC1 (polyhomeotic homolog 1)
- PHC2 (polyhomeotic homolog 2)
- PHC3 (polyhomeotic homolog 3)
- PPFIA1 (PPFI scaffold protein A1)
- PPFIA2 (PPFI scaffold protein A2)
- PPFIA3 (PPFI scaffold protein A3)
- PPFIA4 (PPFI scaffold protein A4)
- PPFIBP1 (PPFIB scaffold protein 1)
- PPFIBP2 (PPFIB scaffold protein 2)
- PPP1R9A (protein phosphatase 1 regulatory subunit 9A)
- SAMD1 (sterile alpha motif domain containing 1)
- SAMD10 (sterile alpha motif domain containing 10)
- SAMD11 (sterile alpha motif domain containing 11)
- SAMD12 (sterile alpha motif domain containing 12)
- SAMD13 (sterile alpha motif domain containing 13)
- SAMD14 (sterile alpha motif domain containing 14)
- SAMD15 (sterile alpha motif domain containing 15)
- SAMD3 (sterile alpha motif domain containing 3)
- SAMD4A (sterile alpha motif domain containing 4A)
- SAMD4B (sterile alpha motif domain containing 4B)
- SAMD5 (sterile alpha motif domain containing 5)
- SAMD7 (sterile alpha motif domain containing 7)
- SAMD8 (sterile alpha motif domain containing 8)
- SAMD9 (sterile alpha motif domain containing 9)
- SAMD9L (sterile alpha motif domain containing 9 like)
- SAMHD1 (SAM and HD domain containing deoxynucleoside triphosphate triphosphohydrolase 1)
- SAMSN1 (SAM domain, SH3 domain and nuclear localization signals 1)
- SARM1 (sterile alpha and TIR motif containing 1)
- SASH1 (SAM and SH3 domain containing 1)
- SASH3 (SAM and SH3 domain containing 3)
- SCMH1 (Scm polycomb group protein homolog 1)
- SCML1 (Scm polycomb group protein like 1)
- SCML2 (Scm polycomb group protein like 2)
- SCML4 (Scm polycomb group protein like 4)
- SEC23IP (SEC23 interacting protein)
- SFMBT1 (Scm like with four mbt domains 1)
- SFMBT2 (Scm like with four mbt domains 2)
- SGMS1 (sphingomyelin synthase 1)
- SHANK1 (SH3 and multiple ankyrin repeat domains 1)
- SHANK2 (SH3 and multiple ankyrin repeat domains 2)
- SHANK3 (SH3 and multiple ankyrin repeat domains 3)
- SPDEF (SAM pointed domain containing ETS transcription factor)
- STARD13 (StAR related lipid transfer domain containing 13)
- STIM1 (stromal interaction molecule 1)
- STIM2 (stromal interaction molecule 2)
- TFCP2 (transcription factor CP2)
- TFCP2L1 (transcription factor CP2 like 1)
- TNKS (tankyrase)
- TNKS2 (tankyrase 2)
- TP63 (tumor protein p63)
- TP73 (tumor protein p73)
- UBP1 (upstream binding protein 1)
- USH1G (USH1 protein network component sans)
- WDSUB1 (WD repeat, sterile alpha motif and U-box domain containing 1)
- ZCCHC14 (zinc finger CCHC-type containing 14)

Link: https://www.ebi.ac.uk/interpro/entry/IPR013761
